Organism: Arabidopsis thaliana
Source: Gene Ontology annotations
Aspect: molecular function
Evidence codes: EXP inferred from experiment; IEA electronic annotation

Genes annotated directly (1):
- AT5G35460 (uncharacterized protein): enables, EXP PMID:27758859; IEA

GO term: glycero-3-phosphocholine acyltransferase activity
Catalysis of the reaction:acyl-CoA + glycerophosphocholine = CoA + 1-acyl-sn-glycero-3-phosphocholine.
Identifier: GO:0106158
Synonyms: glycerophosphocholine O-acyltransferase activity; GPACT activity
Parent terms: is a acyltransferase activity, transferring groups other than amino-acyl groups
